microRNA set: NONHSAG045521
Species: Homo sapiens
Database: miEAA, NPInter mature

microRNAs (5):
- hsa-miR-501-3p
- hsa-miR-502-5p
- hsa-miR-542-3p
- hsa-miR-493-5p
- hsa-miR-489-3p
